Organism: Mus musculus
Source: TFLink, small-scale evidence

Targets (1):
- Cd40 (CD40 antigen): inferred by curator [TRRUST]; PMID 29087512, 21538324

Transcription factor: Mcm6 (minichromosome maintenance complex component 6)
